GO term: regulation of centriole-centriole cohesion
Species: Gallus gallus
Database: Gene Ontology annotations
Description: Any process that modulates the extent to which the two centrioles within a centrosome remain tightly paired; may be mediated by the assembly and disassembly of a proteinaceous linker.
Identifier: GO:0030997
Parent terms: is a regulation of cell cycle process; part of centrosome cycle
Regulates: regulates centriole-centriole cohesion
Child terms with annotated genes: negative regulation of centriole-centriole cohesion (1)
Aspect: biological process
Evidence codes: IEA electronic annotation

Genes annotated directly (2):
- CTNNB1 (catenin beta 1): involved in, IEA
- CEP250 (centrosomal protein 250): involved in, IEA

Further genes annotated to more specific terms (1):
- NEK2 (NIMA related kinase 2)
